congenital myasthenic syndrome 2C
Homo sapiens, GenCC gene-disease validity submissions

Identifier: MONDO:0014582

Genes (1):
- CHRNB1 (cholinergic receptor nicotinic beta 1 subunit): moderate (autosomal dominant, Ambry Genetics); definitive (autosomal recessive, ClinGen) PMID:10562302 PMID:17959719; strong (autosomal recessive, Genomics England PanelApp); strong (autosomal recessive, Labcorp Genetics (formerly Invitae)) PMID:10562302; 2 more
